Gene set: MP_ABNORMAL_B_CELL_APOPTOSIS
Species: Mus musculus
Database: MSigDB 2026.2.Mm, Mammalian Phenotype Ontology
Description: change in the timing or the number of B cells undergoing programmed cell death
Exact source: MP:0008781

Members (47):
- Fam72a (family with sequence similarity 72, member A)
- Tlr2 (toll-like receptor 2)
- Zfp574 (zinc finger protein 574)
- Bmf (BCL2 modifying factor)
- Sppl2a (signal peptide peptidase like 2A)
- Cd22 (CD22 antigen)
- Fnip1 (folliculin interacting protein 1)
- Blnk (B cell linker)
- Rarres1 (retinoic acid receptor responder (tazarotene induced) 1)
- Fas (Fas cell surface death receptor)
- Nfkbia (nuclear factor of kappa light polypeptide gene enhancer in B cells inhibitor, alpha)
- Ets1 (Ets proto-oncogene 1, transcription factor)
- Sh3bp2 (SH3-domain binding protein 2)
- Terc (telomerase RNA component)
- Nr4a1 (nuclear receptor subfamily 4, group A, member 1)
- S1pr2 (sphingosine-1-phosphate receptor 2)
- Gt(ROSA)26Sor (gene trap ROSA 26, Philippe Soriano)
- Ptpn22 (protein tyrosine phosphatase, non-receptor type 22 (lymphoid))
- Cxcr4 (C-X-C motif chemokine receptor 4)
- Pkn1 (protein kinase N1)
- Otud7b (OTU domain containing 7B)
- Sfn (stratifin)
- Parp14 (poly (ADP-ribose) polymerase family, member 14)
- Fcgr2b (Fc receptor, IgG, low affinity IIb)
- Dusp4 (dual specificity phosphatase 4)
- Pik3cd (phosphatidylinositol-4,5-bisphosphate 3-kinase catalytic subunit delta)
- Stat6 (signal transducer and activator of transcription 6)
- Plcg2 (phospholipase C, gamma 2)
- Pou2af1 (POU domain, class 2, associating factor 1)
- Peli1 (pellino 1)
- Nfkbid (nuclear factor of kappa light polypeptide gene enhancer in B cells inhibitor, delta)
- Birc3 (baculoviral IAP repeat-containing 3)
- Smad7 (SMAD family member 7)
- Prkcd (protein kinase C, delta)
- Tlr7 (toll-like receptor 7)
- Faim (Fas apoptotic inhibitory molecule)
- Myc (Myc proto-oncogene, bHLH transcription factor)
- Adgrg3 (adhesion G protein-coupled receptor G3)
- Micu1 (mitochondrial calcium uptake 1)
- Smad3 (SMAD family member 3)
- Bcl2l11 (BCL2 like 11)
- Casp2 (caspase 2)
- Syk (spleen tyrosine kinase)
- Igha (immunoglobulin heavy constant alpha)
- Spib (Spi-B transcription factor (Spi-1/PU.1 related))
- Cxcl12 (C-X-C motif chemokine ligand 12)
- Bcl2 (B cell leukemia/lymphoma 2)
